Cell type: Transitional dendritic cell, Blood
Species: Homo sapiens
Database: CellMarker 2.0
Papers: Chromatin Landscape Underpinning Human Dendritic Cell Heterogeneity. Cell reports 2020 (PMID 32966789)
Tissue: Blood
Condition: normal

Marker genes (6):
- Ax1: experiment (PMID 32966789)
- CD33 (CD33 molecule): experiment (PMID 32966789)
- CD5 (CD5 molecule): experiment (PMID 32966789)
- CX3CR1 (C-X3-C motif chemokine receptor 1): experiment (PMID 32966789)
- ITGAX (integrin subunit alpha X): experiment (PMID 32966789)
- THBD (thrombomodulin): reported as BDCA3; experiment (PMID 32966789)
